positive regulation of myotube differentiation (GO:0010831)
Mus musculus, miEAA, GO Annotations indirect mature

microRNAs (19):
- mmu-miR-106b-5p
- mmu-miR-124-3p
- mmu-miR-141-3p
- mmu-miR-15a-5p
- mmu-miR-17-5p
- mmu-miR-188-5p
- mmu-miR-19b-3p
- mmu-miR-200b-3p
- mmu-miR-200c-3p
- mmu-miR-20a-5p
- mmu-miR-24-3p
- mmu-miR-324-3p
- mmu-miR-340-5p
- mmu-miR-370-3p
- mmu-miR-425-5p
- mmu-miR-666-3p
- mmu-miR-692
- mmu-miR-9-5p
- mmu-miR-99b-5p
